Organism: Homo sapiens
Source: Harmonizome dataset Reactome Pathways 2014
Set type: pathway

Genes (11):
HSD17B12, HSD3B1, SRD5A1, CGA, LHB, CYP17A1, HSD3B2, SRD5A2, HSD17B3, POMC, SRD5A3

Set: Androgen biosynthesis
The chemical reactions and pathways resulting in the formation of androgens, C19 steroid hormones that can stimulate the development of male sexual characteristics. (Gene Ontology, GO_0006702)
Link: http://www.reactome.org/PathwayBrowser/#/R-HSA-193048
